Phenotype: abnormal ovulation
Species: Mus musculus
Database: Mouse Genome Informatics, Mammalian Phenotype annotations of single-gene genotypes
Description: aberration in the release of an ovum from a rupturing Graafian follicle, normally regulated by a surge in luteinizing hormone
Identifier: MP:0001928
Parent terms: is a abnormal female reproductive system physiology
Child terms with annotated genes: decreased ovulation rate (60); anovulation (30); abnormal superovulation (61); increased ovulation rate (5)

Genes whose perturbation gives this phenotype (16):
- Ahr (aryl-hydrocarbon receptor): Ahr<tm1Bra>/Ahr<tm1Bra> PMID:12606443
- Aqp8 (aquaporin 8): Aqp8<tm1Ask>/Aqp8<tm1Ask> PMID:21117174
- Bfo (bell flash ovulation): Bfo/Bfo<+> PMID:4841379
- Ccnd2 (cyclin D2): Ccnd2<tm1Wbg>/Ccnd2<tm1Wbg> PMID:8945475
- Cga (glycoprotein hormones, alpha subunit): Cga<tm1Sac>/Cga<tm1Sac> PMID:7544315
- Csf1 (colony stimulating factor 1 (macrophage)): Csf1<op>/Csf1<op> PMID:9002639; Csf1<op>/Csf1<op> PMID:8788202
- Csf2 (colony stimulating factor 2 (granulocyte-macrophage)): Csf2<tm1Ard>/Csf2<tm1Ard> PMID:10684813
- Egr1 (early growth response 1): Egr1<tm1Jmi>/Egr1<tm1Jmi> PMID:8703054
- Ercc2 (excision repair cross-complementing rodent repair deficiency, complementation group 2): Ercc2<tm2(ERCC2)Jhjh>/Ercc2<tm2(ERCC2)Jhjh> PMID:11950998
- Gnrhr (gonadotropin releasing hormone receptor): Gnrhr<tm2.1(GNRHR)Djb>/Gnrhr<tm2.1(GNRHR)Djb> PMID:34939930
- Mfsd12 (major facilitator superfamily domain containing 12): Mfsd12<gr>/Mfsd12<gr>
- Nr2c2 (nuclear receptor subfamily 2, group C, member 2): Nr2c2<tm1Chc>/Nr2c2<tm1Chc> PMID:18174360
- Nrip1 (nuclear receptor interacting protein 1): Nrip1<tm1Mpk>/Nrip1<+> PMID:11100122
- Pgr (progesterone receptor): Pgr<tm1Lyd>/Pgr<tm1Lyd> PMID:12403837
- Poo (primary oocyte ovulation): Poo/Poo PMID:8157170; Poo/Poo<+> PMID:8157170
- Trp73 (transformation related protein 73): Trp73<tm1Mak>/Trp73<tm1Mak> PMID:18805989

Further genes annotated to more specific terms (81):
- Gja1 (gap junction protein, alpha 1)
- Lipc (lipase C, hepatic type)
- Gata4 (GATA binding protein 4)
- Edn2 (endothelin 2)
- Nhlh2 (nescient helix loop helix 2)
- Agpat1 (1-acylglycerol-3-phosphate O-acyltransferase 1)
- Mirc33
- Cftr (CF transmembrane conductance regulator)
- Kiss1r (KISS1 receptor)
- Ptger2 (prostaglandin E receptor 2 (subtype EP2))
- Olfm1 (olfactomedin 1)
- Arhgdia (Rho GDP dissociation inhibitor alpha)
- Eef2k (eukaryotic elongation factor-2 kinase)
- Gpr149 (G protein-coupled receptor 149)
- Ddr2 (discoidin domain receptor family, member 2)
- Lepr (leptin receptor)
- Cyp27b1 (cytochrome P450, family 27, subfamily b, polypeptide 1)
- Ptgs2 (prostaglandin-endoperoxide synthase 2)
- Gja4 (gap junction protein, alpha 4)
- Ncoa3 (nuclear receptor coactivator 3)
- Camk4 (calcium/calmodulin-dependent protein kinase IV)
- Pde4d (phosphodiesterase 4D, cAMP specific)
- Gas2 (growth arrest specific 2)
- Cpeb3 (cytoplasmic polyadenylation element binding protein 3)
- Rspo2 (R-spondin 2)
- Bmi1 (Bmi1 proto-oncogene, polycomb ring finger)
- Ghr (growth hormone receptor)
- Prlr (prolactin receptor)
- Tshr (thyroid stimulating hormone receptor)
- Aqp4 (aquaporin 4)
- Ambp (alpha 1 microglobulin/bikunin precursor)
- Nr1h3 (nuclear receptor subfamily 1, group H, member 3)
- Abhd2 (abhydrolase domain containing 2)
- Nr5a1 (nuclear receptor subfamily 5, group A, member 1)
- Ubb (ubiquitin B)
- Mst1r (macrophage stimulating 1 receptor (c-met-related tyrosine kinase))
- Esr2 (estrogen receptor 2 (beta))
- Kdm3b (KDM3B lysine (K)-specific demethylase 3B)
- Tm9sf5 (transmembrane 9 superfamily member 5)
- Prkaa1 (protein kinase, AMP-activated, alpha 1 catalytic subunit)
- Sirt1 (sirtuin 1)
- Kiss1 (KiSS-1 metastasis-suppressor)
- Nos3 (nitric oxide synthase 3, endothelial cell)
- Rnf111 (ring finger protein 111)
- Cyp19a1 (cytochrome P450, family 19, subfamily a, polypeptide 1)
- Efna5 (ephrin A5)
- Irs2 (insulin receptor substrate 2)
- Six6 (sine oculis-related homeobox 6)
- Lsm14b (LSM family member 14B)
- Pabpc1l (poly(A) binding protein, cytoplasmic 1-like)
- Tbpl2 (TATA box binding protein like 2)
- Fancl (Fanconi anemia, complementation group L)
- Ybx2 (Y box protein 2)
- Fkbp4 (FK506 binding protein 4)
- Tent5b (terminal nucleotidyltransferase 5B)
- Il33 (interleukin 33)
- Agt (angiotensinogen)
- Inha (inhibin alpha)
- Oas1d (2'-5' oligoadenylate synthetase 1D)
- Npc1 (NPC intracellular cholesterol transporter 1)
- Wt1 (WT1 transcription factor)
- Fshr (follicle stimulating hormone receptor)
- Cebpb (CCAAT/enhancer binding protein beta)
- Zp3 (zona pellucida glycoprotein 3)
- Bmp15 (bone morphogenetic protein 15)
- Sh2b1 (SH2B adaptor protein 1)
- Hr (Hr, lysine demethylase and nuclear receptor corepressor)
- Adamts1 (ADAM metallopeptidase with thrombospondin type 1 motif 1)
- Esr1 (estrogen receptor 1 (alpha))
- Nos1 (nitric oxide synthase 1, neuronal)
- Tmco1 (transmembrane and coiled-coil domains 1)
- Pappa (pregnancy-associated plasma protein A)
- Ntmt1 (N-terminal Xaa-Pro-Lys N-methyltransferase 1)
- Crybb2 (crystallin, beta B2)
- Sgpl1 (sphingosine phosphate lyase 1)
- Taf4b (TATA-box binding protein associated factor 4b)
- Afp (alpha fetoprotein)
- Zp2 (zona pellucida glycoprotein 2)
- Ggt1 (gamma-glutamyltransferase 1)
- Tnfaip6 (tumor necrosis factor alpha induced protein 6)
- Ptx3 (pentraxin related gene)
